Organism: Homo sapiens
Source: Harmonizome dataset DisGeNET Gene-Disease Associations
Set type: disease
Association: gene-disease associations curated from genetic association studies
Measurement: genetic association by data aggregation from genome-wide association and other genetic association studies

Genes (15):
- ACTB (actin beta)
- CALD1 (caldesmon 1)
- CCND1 (cyclin D1)
- CD34 (CD34 molecule)
- CTNNB1 (catenin beta 1)
- EIF3K (eukaryotic translation initiation factor 3 subunit K)
- ETV6 (ETS variant transcription factor 6)
- IGF2 (insulin like growth factor 2)
- KIT (KIT proto-oncogene, receptor tyrosine kinase)
- NTRK3 (neurotrophic receptor tyrosine kinase 3)
- PAX8 (paired box 8)
- PMCH (pro-melanin concentrating hormone)
- POU5F1 (POU class 5 homeobox 1)
- PTH (parathyroid hormone)
- TFE3 (transcription factor binding to IGHM enhancer 3)

Gene list: Mesoblastic Nephroma
A kidney cancer that is found in the kidney and is usually found before birth by ultrasound or within the first 3 months of life. (Human Disease Ontology, DOID_4772)
Link: https://www.disgenet.org/browser/0/1/0/C0206628
